# Huntington's Disease_CNS - Brain - Cerebellum (MMHCC)_GSE3248

Organism: Homo sapiens
Source: Harmonizome dataset GEO Signatures of Differentially Expressed Genes for Diseases
Set type: disease perturbation
Association: gene-disease associations by differential expression of gene following disease perturbation
Measurement: gene expression by microarray

Increased expression (300):
HBS1L, SFXN4, PIAS1, ARID2, AGPAT5, AKIRIN2, HERC2, RPL21, ARHGDIA, WDR81, EIF3C, ANK3, CNOT1, PCBP2, SON, SUN1, ING4, PGRMC1, ILF3, TRIM27, EIF1AY, ARL14EP, ZIC3, ANAPC5, GNB2,
RBM42, TMED2, MAP3K3, SLC1A4, WNK1, NPEPPS, NECAP1, PEG3, BNIP2, SNX17, RBM18, STAT3, PTTG1IP, PUM2, CMIP, DAZAP2, GNAI2, RIN2, ECH1, MBTD1, PLD3, IL6ST, COPB1, C6orf62, CINP,
SLC7A5, EXOC7, RAC1, CCT4, MARCHF6, ATP5F1A, AP2M1, TNRC6A, EVL, FAH, TMED7, EPC1, PSAT1, GSTZ1, RPL6, ZC3H11A, UBE2B, BAD, IMP3, ELP2, NEK6, DPYSL4, NDN, SLC25A28, FN1,
RRM2B, SNX9, PRKACB, SNX1, HPRT1, FLCN, MTA2, NUB1, SMPD2, TMEM176B, IKBKG, TMEM126A, CHMP7, STAM, ATP6V1A, GPI, SOD2, SRRT, CHCHD10, YWHAZ, FAM32A, SMARCC1, ZFR2, MLLT1, NTF3,
PPID, MAPT, HADHB, CALB2, JAK1, FAM8A1, WDR7, CAPN5, SOX4, GLG1, CSNK2A2, COX16, ARPC1A, TUBB, DUSP8, ATP6V0B, BAG6, PCDHB11, ROGDI, RPF1, PRPSAP1, HMGN1, BEX4, ALCAM, FLOT1,
IFT172, MOB1A, CUL2, BACH1, ACP2, DSTN, AMFR, CHMP3, PABPC1, TCF4, ITM2C, FBXW4, ATXN2, MYT1, NRIP1, LMF1, EFTUD2, EIF2S2, HIKESHI, ANAPC1, KDM3B, ATP6AP1L, PHYH, ERGIC3, CBX5,
RAD21, WDR26, EBF1, FARS2, TMEM131, RAB7A, CYBA, SFXN1, BPNT2, MECP2, LASP1, TMEM222, RFK, ADD1, RPIA, ZFR, MXI1, RPL7A, RPL37A, TRAK1, ASF1A, NPC1, CCT3, VKORC1, MRPS14,
POU3F3, RTN3, SIVA1, DDX6, TAMM41, AGPAT1, ASNS, LANCL2, RRP1B, RNF167, CSTPP1, PTPRF, PDPK1, TMEM165, CLTC, ANXA5, RPL7, MED23, PPP2R1A, RPL5, SQSTM1, VPS28, SGTA, PWP1, CLCN3,
ZNF639, NCKAP1, VPS37C, GNAI3, CGGBP1, ZC3H14, CELF4, TSEN34, GORASP2, CAPRIN2, YWHAQ, CSTF2T, SLC4A3, NANS, ID4, RPS26, CMBL, LRRC59, ATF4, EMD, CEBPA, EEF1A1, HLA-DQA1, PARP8, SBF2,
SLC22A5, NAV2, NEDD4L, LTBR, NUDT16L1, FYRD1, TENM2, DNAJB6, POMGNT1, CTNND2, PDS5B, TRPV2, RPL8, SNAPC2, ZNF274, HNRNPH2, ATXN7L3, UBE3A, SNAPIN, CIDEA, CTSV, RAMAC, CSTF3, MFN1, PSMD11,
KIAA2013, GTF2F1, ITPK1, COPA, PSMA2, GSK3A, ATP6V1E1, LARP1, SP1, DCAF11, RAB8A, CAPZA2, UBE2R2, EI24, GNAS, RSL24D1, CTSD, MYCBP2, HNF1A, MAN1B1, NUDT21, DNAAF10, EVI2A, MAU2, MED1,
TBL2, COMMD3-BMI1, SEC61A2, CXXC1, RNF14, CTBP2, TESK1, KLF7, ZKSCAN1, SAP18, ABCF2, RPL10, SLC35A1, TIA1, NFYC, IMPDH2, LYSMD1, HUWE1, PXK, ADRA2C, ALDH2, COPB2, CPEB2, ZFPM2, C12orf57

Decreased expression (300):
RAB5IF, LSM4, RBMS1, FGF1, CSTB, CDK2AP1, DIAPH1, PRKCD, CCNDBP1, OXCT1, XTBD1, PKM, VMA12, NMT1, EN2, FUCA1, KCTD17, NACC2, TSSC4, PFKL, SLC6A1, DCTN3, MCM3AP, GUK1, NR2F6,
CANT1, YIPF1, OLFM2, IFRD2, SF3B3, PITPNM1, IL4R, NCAPH2, BMAL1, CAMK4, TP53INP1, LMO2, KIAA0930, DDA1, DGCR2, MTIF2, ARID4B, ETV1, KAT2B, GAD1, CYB5R4, SCN1B, JPH3, HES6, LENG9,
DDX21, POLR2L, SERPINI1, PSD, USP5, LPGAT1, INPP5F, UROS, DCTN6, WNT3, CSNK1D, HAGH, RETREG2, TMEM229B, KIT, TMEFF2, SMARCE1, MRPL16, GRPEL2, CA2, ADAM11, STMN3, INPP5K, SLC20A1, DDAH2,
VMP1, ADISSP, FABP3, INPP5J, WIZ, CPSF3, PCSK6, ERCC2, CISD1, NDRG2, KCNQ2, CDK16, PALM, UBE2L3, RAD23A, MPP3, CRTAM, AK4, CBLN1, ARL4C, EGLN2, DHCR24, NDUFV1, TRAK2, PFDN2,
CLDND1, NKIRAS1, UTP3, DRG1, PRDX2, GRM8, PIM2, LGI4, GHITM, PPP1R14B, MYBPC3, D2HGDH, IMPDH1, PEX11B, THY1, PTCH1, DESI1, SEPTIN11, GABBR1, HDGFL2, TSC2, LTK, RFLNB, HLA-A, FGFR2,
C1R, ZDHHC14, BCL6, VSNL1, CCDC28B, TMEM123, HAT1, HARS1, KLF10, STRN3, NAB1, TPST1, VPS41, NAB2, HP, CCDC63, HDLBP, PI4K2A, PHLPP1, MRPS21, BTRC, ZNHIT1, SUSD6, ILRUN, UBQLN1,
PVALB, LONP2, TMEM147, FAAH, P3H3, SENP3, ANKRD17, CHST2, EIF2B5, PSMB7, RRP9, ERP29, CDC42SE1, POLB, TMEM38B, SCG2, UBE2K, FADS1, XRCC6, COL5A1, ATP1B3, LAMTOR1, GNAO1, TMEM121B, EIF6,
LAMTOR2, PKIG, OGFOD2, IGBP1, PDCD6, NKAIN1, SMS, RAP1GAP, NSG1, CENPBD1P, TTC1, SEPTIN7, CLTB, MRPL24, MACROD2, CACNB2, CREB3L1, GIPC2, DDT, BTBD3, CYRIB, LYPLA2, BMP1, HNRNPUL2, PAQR7,
GDF10, PARK7, NDUFV3, PARD6A, RFNG, RTN4, HBEGF, DNAJA3, AMY2A, KLC1, COX17, POLDIP2, TRAFD1, NUCB1, SUDS3, CFP, GRIK1, ITFG1, ST6GALNAC4, ANXA6, HPCAL1, H2BC10, DAO, GRB2, SSR3,
MAL, ADGRB1, PNKD, DOC2B, EIF2B4, COPS9, EFHD2, CBX6, ORC4, TRAPPC1, ELOVL5, KLC2, CA4, NEK2, KIF1A, INTS5, TIAL1, LRWD1, SCN8A, RASL11B, ADAM23, PCBP4, NRSN1, PITPNA, TNFSF12,
ACSS1, RREB1, B3GALT6, FAM107B, KCNMA1, GLYATL1, UBR1, HDAC5, SESN1, FDX1, ZNF771, RMND1, LAMB3, MCM4, RER1, AKAP1, SKI, CACNA1A, NHP2, ZRANB1, EIF5, CBFA2T2, SH2B3, KCNAB2, ACR,
THOC3, VPS53, MRPL43, SFPQ, FEZ1, SLC6A9, UTS2R, DDX39B, APBA2, SLC35E4, TRPC4AP, ST8SIA5, CDK8, HPCA, SCOC, MCEE, THRSP, NAPA, SLC66A2, FGFR3, UBXN8, NDRG4, SDHAF2, XPO1, TBC1D22A

Study: GSE3248
Link: http://www.ncbi.nlm.nih.gov/geo/query/acc.cgi?acc=GSE3248
